methionine transport
Homo sapiens, Gene Ontology annotations

The directed movement of methionine, 2-amino-4-(methylthio)butanoic acid, into, out of or within a cell, or between cells, by means of some agent such as a transporter or pore.

Identifier: GO:0015821
Parent terms: is a sulfur amino acid transport; is a amino acid transport
Aspect: biological process
Evidence codes: IDA direct assay

Genes annotated directly (3):
- SLC3A2 (solute carrier family 3 member 2): involved in, IDA PMID:11557028
- SLC43A2 (solute carrier family 43 member 2): involved in, IDA PMID:15659399
- SLC7A5 (solute carrier family 7 member 5): involved in, IDA PMID:11557028; IDA PMID:12117417
